Thymus Gland
Homo sapiens, miEAA, miRWalk Organs mature

microRNAs (2):
- hsa-miR-433-3p
- hsa-miR-7-5p
